# chromosome passenger complex (GO:0032133)

Organism: Homo sapiens
Source: miEAA, GO Annotations indirect mature

microRNAs (228):
hsa-miR-423-3p, hsa-miR-4677-3p, hsa-miR-1247-3p, hsa-miR-137-3p, hsa-miR-485-5p, hsa-miR-122-5p, hsa-miR-4469, hsa-miR-708-5p, hsa-miR-135b-5p, hsa-miR-203a-3p, hsa-miR-4430, hsa-let-7b-5p, hsa-miR-3613-3p, hsa-miR-1911-5p, hsa-miR-1233-3p, hsa-miR-6734-5p, hsa-miR-2113, hsa-miR-335-5p, hsa-miR-554, hsa-miR-3152-5p, hsa-miR-3135b, hsa-miR-3119, hsa-miR-6736-3p, hsa-miR-6735-5p, hsa-miR-518e-5p,
hsa-miR-548n, hsa-miR-6750-5p, hsa-miR-548u, hsa-miR-26a-2-3p, hsa-miR-16-5p, hsa-miR-367-3p, hsa-let-7i-5p, hsa-miR-765, hsa-miR-4778-5p, hsa-miR-3611, hsa-miR-6823-5p, hsa-miR-6879-5p, hsa-miR-4498, hsa-miR-3123, hsa-miR-7161-5p, hsa-miR-3167, hsa-miR-140-3p, hsa-miR-548o-3p, hsa-miR-6829-3p, hsa-miR-1229-3p, hsa-miR-578, hsa-miR-183-3p, hsa-miR-214-3p, hsa-miR-497-5p, hsa-miR-6836-3p,
hsa-miR-4326, hsa-miR-6749-3p, hsa-miR-6875-3p, hsa-miR-6511a-3p, hsa-miR-10a-5p, hsa-miR-125b-5p, hsa-miR-518d-5p, hsa-miR-5699-3p, hsa-miR-4777-5p, hsa-miR-6862-3p, hsa-miR-32-5p, hsa-miR-542-3p, hsa-miR-3662, hsa-miR-181b-5p, hsa-miR-218-5p, hsa-miR-6748-3p, hsa-miR-92b-3p, hsa-miR-660-3p, hsa-miR-494-3p, hsa-miR-519b-5p, hsa-miR-7843-5p, hsa-miR-4641, hsa-miR-4492, hsa-miR-195-5p, hsa-miR-766-5p,
hsa-miR-4657, hsa-miR-4756-3p, hsa-miR-24-1-5p, hsa-miR-26a-1-3p, hsa-miR-518f-5p, hsa-miR-518c-5p, hsa-miR-4716-5p, hsa-miR-4452, hsa-miR-4448, hsa-miR-188-3p, hsa-miR-4284, hsa-miR-4536-5p, hsa-miR-181a-5p, hsa-miR-25-3p, hsa-miR-3622a-3p, hsa-miR-3616-3p, hsa-miR-30c-5p, hsa-miR-1248, hsa-miR-181d-5p, hsa-miR-4797-5p, hsa-miR-155-5p, hsa-miR-885-3p, hsa-miR-1323, hsa-miR-1226-3p, hsa-miR-3622b-3p,
hsa-miR-6834-5p, hsa-miR-6770-3p, hsa-miR-3919, hsa-miR-378j, hsa-miR-548aj-5p, hsa-miR-8076, hsa-miR-5581-5p, hsa-miR-1290, hsa-miR-371b-3p, hsa-miR-4774-3p, hsa-miR-519c-5p, hsa-miR-4632-5p, hsa-miR-124-3p, hsa-let-7e-5p, hsa-miR-425-5p, hsa-miR-6792-5p, hsa-let-7g-3p, hsa-miR-149-5p, hsa-miR-24-3p, hsa-miR-5003-5p, hsa-miR-4703-3p, hsa-miR-4306, hsa-miR-6876-5p, hsa-miR-3652, hsa-miR-524-5p,
hsa-let-7a-2-3p, hsa-miR-6847-3p, hsa-miR-6792-3p, hsa-miR-548az-5p, hsa-miR-4476, hsa-miR-4470, hsa-miR-876-5p, hsa-miR-4779, hsa-miR-6822-5p, hsa-miR-532-3p, hsa-miR-548g-5p, hsa-miR-4679, hsa-miR-6784-3p, hsa-miR-5584-5p, hsa-miR-484, hsa-miR-1226-5p, hsa-miR-185-5p, hsa-miR-1301-3p, hsa-miR-4668-5p, hsa-miR-646, hsa-miR-4491, hsa-miR-1914-5p, hsa-miR-101-3p, hsa-miR-6077, hsa-miR-6791-3p,
hsa-miR-182-5p, hsa-miR-762, hsa-miR-4297, hsa-miR-548x-5p, hsa-miR-219b-3p, hsa-miR-6778-3p, hsa-miR-6880-5p, hsa-miR-135a-3p, hsa-miR-142-3p, hsa-miR-3918, hsa-miR-6884-5p, hsa-miR-4490, hsa-miR-522-5p, hsa-miR-520c-5p, hsa-let-7a-5p, hsa-miR-6511b-3p, hsa-miR-760, hsa-miR-216a-5p, hsa-miR-181c-5p, hsa-miR-363-3p, hsa-miR-93-5p, hsa-miR-6779-3p, hsa-miR-6890-3p, hsa-miR-4428, hsa-miR-4778-3p,
hsa-miR-219a-2-3p, hsa-miR-4467, hsa-miR-6507-3p, hsa-miR-4436b-3p, hsa-miR-2053, hsa-miR-92a-3p, hsa-miR-3943, hsa-miR-526a-5p, hsa-miR-5706, hsa-miR-548t-5p, hsa-miR-154-5p, hsa-miR-4421, hsa-miR-4755-3p, hsa-miR-34a-5p, hsa-miR-150-5p, hsa-miR-24-2-5p, hsa-miR-6765-3p, hsa-miR-3127-5p, hsa-miR-4691-5p, hsa-miR-936, hsa-miR-299-3p, hsa-miR-7152-5p, hsa-miR-504-3p, hsa-miR-4644, hsa-miR-4782-5p,
hsa-miR-129-1-3p, hsa-miR-3148, hsa-miR-581, hsa-miR-548f-5p, hsa-miR-552-3p, hsa-miR-1252-3p, hsa-miR-4721, hsa-miR-5001-5p, hsa-miR-193a-3p, hsa-miR-5681b, hsa-miR-4282, hsa-miR-135a-5p, hsa-miR-520d-5p, hsa-miR-1225-3p, hsa-miR-9500, hsa-miR-5683, hsa-miR-636, hsa-miR-133a-5p, hsa-miR-523-5p, hsa-miR-3622b-5p, hsa-miR-23b-3p, hsa-miR-183-5p, hsa-miR-6839-5p, hsa-miR-4311, hsa-miR-3940-3p,
hsa-miR-4446-3p, hsa-miR-519a-5p, hsa-miR-148a-3p
